# PRRX2 (paired related homeobox 2)

Organism: Homo sapiens
Source: ChEA3 tissue library, liver
Content: genes co-expressed with the factor in samples of this tissue

Co-expressed genes (300):
RP1-172I22.1, OR7E89P, RP11-769N22.2, CTB-31C7.3, RP11-200A13.2, RP11-402D21.3, CTD-2555K7.1, RP11-659G9.1, RP4-800G7.1, RP11-432M8.17, LLNLF-191C12.1, ZFAND6P1, RP11-561N12.2, GAPDHP55, AC013470.6, AC073072.1, RP11-497K15.1, RP11-652G5.1, PIN4P1, RPL6P12, RP11-492M23.2, RPS7P6, RP11-365F18.1, RPL37P23, IL4,
NNAT, AC097523.1, IGFL3, HMX1, RP11-242D8.3, EIF4A2P2, PSPH, RPSAP49, RPL5P26, RPS5P2, RP11-386I14.3, ODAM, CDC42P6, FUT9, CTD-3035D6.1, RPL3P8, RP4-734P14.4, ERP27, RP11-346D6.4, ZNF736P9Y, PSPHP1, LARP4P, OR7E11P, MPST, PDLIM4,
CH17-260O16.1, ACTBP7, RPL7P26, QPCTL, AL513122.1, DPCD, GAPDH, ATP6V1G1P7, RPL37P6, NPPB, GPR75-ASB3, RPL21P44, SYNPR, NUDT11, ARHGAP19-SLIT1, RPL34P18, ZFP37, GAP43, GDF15, CA9, NIPSNAP2, RP11-64B16.2, ANXA2P2, SPRR2F, OSCP1,
C1QTNF2, RPS3AP25, RP3-423B22.5, NEK6, RP11-287D1.3, EVX1, AMZ2P2, ZNF454, RNF183, RPL5P11, RPL18A, MORN4, CDK4P1, VN1R48P, WDR45B, EEF1A1P28, ABHD17C, CD320, CIMAP3, NPY, PIGF, UBC, HDAC2, CCNJL, PRSS2,
AL031664.1, TRBV8-2, IGFBP6, GAPDHP74, SRPX2, TCTN3, ENO2, CXCL1, CD44, VENTXP4, CFAP52, ZNF404, CTC-458A3.1, LRRC66, GLB1, CDK7, PIERCE1, STC1, AK6, COL6A2, GLT8D2, ZNF677, COL6A3, MIA, RPS19P3,
CFAP36, KCNK2, RP11-314N13.10, RP1-130H16.18, EXOSC5, FBLN1, SLC22A13, CDH13, PPIAP11, IFT57, PFKFB4, SNAI1, NCBP2, RAB34, PAM, TWIST2, AC005086.2, BNIP3, MPZL2, IFNGR2, FOXD4L6, CWC27, RPS3AP29, CALU, APCDD1L,
WNT5B, GFPT2, ULBP2, HAS2, PRKCG, TPM2, LPAR1, ZNF565, IKBIP, ACER1, ADAMTS14, FMN2, P4HA3, CLMP, MSX2, CLIP3, TPM4, PRRX1, FKBP14, MMP2, ERO1A, ATP1B3, WDR54, ZEB1, AC007969.5,
FOXD1, TWIST1, FFAR1, FAP, CDC42EP5, COL6A1, LGALS1, JKAMP, MMP14, DUSP12, ALX4, TIMP1, AC037459.4, MAD2L1BP, RNF24, CD63, POPDC1, ANO4, CHN1, SDR42E2, FAM209A, HILPDA, PLAUR, EIF4BP6, RPL3P7,
KYAT3, TMEM237, HTRA3, EFEMP2, DCAF13, GPR3, DRG1, CTF1, CCDC85B, ALDOA, MSMP, SGIP1, ARF4, POPDC3, GPR176, NAV1, ZC2HC1A, COPS4, PPIL4, XYLT1, NELL1, ZNF143, SIX1, FOXC2, SFRP1,
RPS2P7, CAPZA3, SDCBP, ZNF408, SHC3, TUSC3, POU2AF3, TNFRSF10D, RARS1, MXRA7, ZNF215, MICOS10-NBL1, ANXA5, PCOLCE, IL11, PLOD1, INSIG2, ULBP3, GRSF1, FBXO42, FOXF1, THOC3, CTD-2013N17.1, KIRREL1, TSHZ3,
PLIN3, ALKBH1, RPS3AP47, VIM, RP11-314A20.1, DCN, RNF7, SGCB, CNN3, IGFBP5, BTG3, RPF2, TMEM119, AK5, HNRNPH2, NOA1, TPI1, TNFSF9, ADAMTS20, LDHA, ING2, YIPF5, TMEM39A, RASD2, COPS8,
PWP1, SCARF2, CFL1P1, SH3PXD2B, TMEM87A, CTD-3006G17.2, RCN3, TPBG, ARMC9, PELO, RP11-437B10.1, CAMK1G, RP11-404P21.8, EMP3, DDX47, HIC1, POGLUT2, TNC, ANGPTL2, MFAP2, CLEC11A, EMP1, CCN4, YTHDF2P1, TMED3
